herniated seminal vesicle
Mus musculus, Mouse Genome Informatics, Mammalian Phenotype annotations of single-gene genotypes

protrusion of the seminal vesicles through the pelvic outlet

Identifier: MP:0003435
Synonyms: herniated seminal glands; herniated seminal vesicles
Parent terms: is a abnormal seminal vesicle morphology

Genes whose perturbation gives this phenotype (1):
- Plau (plasminogen activator, urokinase): Plau<tm1Mlg>/Plau<tm1Mlg> PMID:11760891
